Organism: Homo sapiens
Source: Rat Genome Database disease ontology annotations
Evidence codes: IAGP association of genotype and phenotype

Genes annotated directly (9):
- LAMA2 (laminin subunit alpha 2): IAGP from ClinVar PMID:18700894
- OPA1 (OPA1 mitochondrial dynamin like GTPase): IAGP from ClinVar PMID:12036970
- SHANK3 (SH3 and multiple ankyrin repeat domains 3): IAGP from ClinVar PMID:25741868
- CAV3 (caveolin 3): IAGP from OMIM
- RYR1 (ryanodine receptor 1): IAGP from ClinVar PMID:24195946
- LMNA (lamin A/C): IAGP from ClinVar PMID:25256213; IAGP from ClinVar PMID:25741868
- TOR1AIP1 (torsin 1A interacting protein 1): IAGP from ClinVar PMID:25741868
- ANO5 (anoctamin 5): IAGP PMID:23055322
- ENPP1 (ectonucleotide pyrophosphatase/phosphodiesterase 1): IAGP from ClinVar PMID:25741868

Disease: isolated elevated serum creatine phosphokinase levels
An inherited metabolic disorder characterized by elevated serum creatine kinase levels in the absence of muscle weakness or other symptoms that has material basis in in some cases in heterozygous mutation in the CAV3 gene on chromosome 3p25.3.
Identifier: DOID:0111338
Synonyms: CPK, ELEVATED SERUM; Creatine Phosphokinase, Elevated Serum; idiopathic hyperCKemia; isolated hyperCKemia
Parent terms: is a autosomal dominant disease; is a inherited metabolic disorder
